ABprapp
Caenorhabditis elegans, Alliance of Genome Resources curated wild-type expression

embryonic cell

Identifier: WBbt:0005880
Parent terms: is a embryonic cell

Genes expressed here (4):
- ten-1 (EGF-like domain-containing protein;Teneurin-1;Tox-GHH domain-containing protein): (Nematoda Life Stage, in situ reporter) PMID:15936327
- elt-6 (Transcription factor elt-6): (Nematoda Life Stage, in situ reporter) PMID:11532911
- egl-18 (Putative transcription factor egl-18): (Nematoda Life Stage, in situ reporter) PMID:11532911
- ceh-13 (Homeobox protein ceh-13): (Nematoda Life Stage, immunohistochemistry) PMID:10068646; (Nematoda Life Stage, immunohistochemistry) PMID:9334268
